Organism: Bos taurus
Source: Gene Ontology annotations
Aspect: molecular function
Evidence codes: IEA electronic annotation

Genes annotated directly (1):
- APEX1 (apurinic/apyrimidinic endodeoxyribonuclease 1): enables, IEA

Further genes annotated to more specific terms (4):
APEX2, EXO1, RAD9A, TREX1

GO term: double-stranded DNA exodeoxyribonuclease activity
Catalysis of the sequential cleavage of mononucleotides from a free 5' or 3' terminus of a double-stranded DNA molecule.
Identifier: GO:0008309
Parent terms: is a DNA exonuclease activity, producing 5'-phosphomonoesters
Child terms with annotated genes: double-stranded DNA 3'-5' DNA exonuclease activity (4); double-stranded DNA 5'-3' DNA exonuclease activity (1)
